Organism: Mus musculus
Source: miEAA, KEGG mature

microRNAs (48):
mmu-miR-124-3p, mmu-miR-17-5p, mmu-miR-185-5p, mmu-miR-1894-5p, mmu-miR-1930-5p, mmu-miR-1943-5p, mmu-miR-1952, mmu-miR-200b-3p, mmu-miR-200c-3p, mmu-miR-201-5p, mmu-miR-204-5p, mmu-miR-211-5p, mmu-miR-223-3p, mmu-miR-26a-5p, mmu-miR-3059-5p, mmu-miR-329-3p, mmu-miR-343, mmu-miR-3473a, mmu-miR-34a-5p, mmu-miR-34b-5p, mmu-miR-34c-5p, mmu-miR-3572-3p, mmu-miR-362-3p, mmu-miR-369-3p, mmu-miR-376c-3p,
mmu-miR-429-3p, mmu-miR-449a-5p, mmu-miR-449b, mmu-miR-449c-5p, mmu-miR-455-3p, mmu-miR-466d-5p, mmu-miR-466f-3p, mmu-miR-466i-5p, mmu-miR-466k, mmu-miR-466l-5p, mmu-miR-466m-3p, mmu-miR-466n-3p, mmu-miR-466o-3p, mmu-miR-466q, mmu-miR-467f, mmu-miR-5107-5p, mmu-miR-669c-3p, mmu-miR-671-5p, mmu-miR-7020-3p, mmu-miR-741-3p, mmu-miR-872-5p, mmu-miR-882, mmu-miR-9-5p

microRNA set: Glycosphingolipid biosynthesis - ganglio series
